Urinary Bladder Cancer
Homo sapiens, miEAA, HMDD precursor

microRNAs (130):
- hsa-mir-133a-2
- hsa-mir-512-2
- hsa-mir-19b-2
- hsa-mir-127
- hsa-mir-222
- hsa-mir-146a
- hsa-mir-139
- hsa-mir-452
- hsa-mir-34c
- hsa-mir-378d-2
- hsa-mir-7-2
- hsa-mir-20b
- hsa-mir-497
- hsa-mir-518a-2
- hsa-mir-300
- hsa-mir-1-1
- hsa-mir-92a-1
- hsa-mir-345
- hsa-mir-149
- hsa-mir-708
- hsa-mir-1229
- hsa-mir-642b
- hsa-mir-133a-1
- hsa-mir-155
- hsa-mir-99b
- hsa-mir-574
- hsa-mir-19a
- hsa-mir-367
- hsa-mir-142
- hsa-mir-107
- hsa-mir-141
- hsa-mir-328
- hsa-mir-19b-1
- hsa-mir-93
- hsa-mir-378i
- hsa-mir-7-3
- hsa-mir-424
- hsa-mir-181b-2
- hsa-mir-27b
- hsa-mir-218-2
- hsa-mir-145
- hsa-mir-200b
- hsa-mir-143
- hsa-mir-378e
- hsa-mir-494
- hsa-mir-183
- hsa-mir-192
- hsa-mir-138-2
- hsa-mir-218-1
- hsa-mir-34b
- hsa-mir-181a-1
- hsa-mir-24-1
- hsa-mir-18a
- hsa-mir-378a
- hsa-mir-196b
- hsa-mir-512-1
- hsa-mir-125b-1
- hsa-mir-1224
- hsa-mir-199a-2
- hsa-mir-9-2
- hsa-mir-99a
- hsa-mir-200c
- hsa-mir-125b-2
- hsa-mir-133b
- hsa-mir-378b
- hsa-mir-9-1
- hsa-mir-181a-2
- hsa-mir-302a
- hsa-mir-193b
- hsa-mir-195
- hsa-mir-378f
- hsa-mir-215
- hsa-mir-10b
- hsa-mir-15b
- hsa-mir-10a
- hsa-mir-493
- hsa-mir-96
- hsa-mir-1227
- hsa-mir-378c
- hsa-mir-378h
- hsa-mir-101-2
- hsa-mir-29b-1
- hsa-mir-210
- hsa-mir-429
- hsa-mir-16-1
- hsa-mir-378g
- hsa-mir-27a
- hsa-mir-200a
- hsa-mir-21
- hsa-mir-20a
- hsa-mir-92a-2
- hsa-mir-138-1
- hsa-mir-518a-1
- hsa-mir-100
- hsa-mir-196a-2
- hsa-mir-338
- hsa-mir-212
- hsa-mir-378d-1
- hsa-mir-199b
- hsa-mir-199a-1
- hsa-mir-944
- hsa-mir-194-1
- hsa-mir-1-2
- hsa-mir-205
- hsa-mir-296
- hsa-mir-31
- hsa-mir-214
- hsa-mir-221
- hsa-mir-16-2
- hsa-mir-642a
- hsa-mir-34a
- hsa-mir-15a
- hsa-mir-9-3
- hsa-mir-28
- hsa-mir-372
- hsa-mir-375
- hsa-mir-503
- hsa-mir-224
- hsa-mir-126
- hsa-mir-203a
- hsa-mir-182
- hsa-mir-29c
- hsa-mir-196a-1
- hsa-mir-101-1
- hsa-mir-17
- hsa-mir-7-1
- hsa-mir-135b
- hsa-mir-449a
- hsa-mir-23b
- hsa-mir-517a
